# solitary feeding increased

Organism: Caenorhabditis elegans
Source: WormBase phenotype annotations

Animals disperse across a bacterial lawn and feed alone. When food is limiting, they can aggregate into swarms or clumps, but disperse once again when food is absent.

Genes whose perturbation gives this phenotype (6):
- djr-1.1 (Glutathione-independent glyoxalase DJR-1.1): (allele) WB:WBVar00249940
- nhr-76 (Nuclear hormone receptor family member nhr-76): (allele) WB:WBVar00249703
- nhr-60 (Nuclear hormone receptor family member nhr-60): (allele) WB:WBVar00250036
- nhr-157 (Nuclear Hormone Receptor family): (allele) WB:WBVar00249931
- gbb-2 (Gamma-aminobutyric acid type B receptor subunit 2): (allele) WB:WBVar00250177
- gbb-1 (G-protein coupled receptors family 3 profile domain-containing protein;Gamma-aminobutyric acid type B receptor subunit 1): (allele) WB:WBVar00250399

Identifier: WBPhenotype:0000661
Parent terms: is a feeding behavior variant; is a social behavior variant
